Organism: Homo sapiens
Source: Human Phenotype Ontology gene annotations

Genes with this phenotype in their diseases (10):
- TNFRSF11B (TNF receptor superfamily member 11b): juvenile Paget disease (OMIM:239000)
- PTH1R (parathyroid hormone 1 receptor): Metaphyseal chondrodysplasia, Jansen type (ORPHA:33067, frequent)
- SLC6A19 (solute carrier family 6 member 19): Iminoglycinuria (ORPHA:42062, obligate)
- ALDH4A1 (aldehyde dehydrogenase 4 family member A1): Hyperprolinemia type 2 (ORPHA:79101, very frequent); hyperprolinemia type 2 (OMIM:239510)
- PRODH (proline dehydrogenase 1): hyperprolinemia type 1 (OMIM:239500)
- SLC36A2 (solute carrier family 36 member 2): iminoglycinuria (OMIM:242600); Iminoglycinuria (ORPHA:42062, obligate)
- TNFRSF11A (TNF receptor superfamily member 11a): Paget disease of bone 2, early-onset (OMIM:602080); familial expansile osteolysis (OMIM:174810)
- PLOD2 (procollagen-lysine,2-oxoglutarate 5-dioxygenase 2): Bruck syndrome 2 (OMIM:609220)
- SLC6A18 (solute carrier family 6 member 18): Iminoglycinuria (ORPHA:42062, obligate)
- SLC6A20 (solute carrier family 6 member 20): Iminoglycinuria (ORPHA:42062, obligate)

Phenotype: Hydroxyprolinuria
An increased concentration of 4-hydroxy-L-proline in the urine.
Identifier: HP:0003080
Synonyms: Elevated urinary hydroxyproline
Parent terms: is a Increased urinary non-proteinogenic amino acid level
